MME-related autosomal dominant Charcot Marie Tooth disease type 2
Homo sapiens, Orphanet rare diseases and associated genes

A rare autosomal dominant hereditary axonal motor and sensory neuropathy characterized by adult onset of slowly progressive distal muscle weakness and atrophy, sensory impairment, and hyporeflexia beginning in the lower limbs. Progressive gait disturbance may lead to loss of independent ambulation in some patients at a higher age.

Identifier: ORPHA:497757
Parent terms: is a Rare genetic nevus; is a Autosomal dominant Charcot-Marie-Tooth disease type 2; is a Rare nevus

Associated genes (1):
- MME (membrane metalloendopeptidase): disease-causing germline mutation(s) (loss of function), PMID:27588448
